Organism: Rattus norvegicus
Source: miEAA, miRWalk GO mature

microRNAs (7):
- rno-miR-145-5p
- rno-miR-21-5p
- rno-miR-214-3p
- rno-miR-25-3p
- rno-miR-290
- rno-miR-292-5p
- rno-miR-92b-3p

microRNA set: GO0055114 oxidation reduction process
